# oxo-acid-lyase activity

Organism: Pseudomonas aeruginosa PAO1
Source: Gene Ontology annotations
Aspect: molecular function
Evidence codes: IEA electronic annotation

Catalysis of the cleavage of a C-C bond by other means than by hydrolysis or oxidation, of a 3-hydroxy acid.

Genes annotated directly (2):
- hisF2 (imidazole glycerol phosphate synthase subunit HisF): enables, IEA
- liuE (3-hydroxy-3-isohexenylglutaryl-CoA/hydroxy-methylglutaryl-CoA lyase): enables, IEA

Further genes annotated to more specific terms (13):
phnA aceA PA4872 pabC PA1772 prpB trpG trpE PA5357 phnB PA3181 phzE1 PA3131

Identifier: GO:0016833
Synonyms: oxo-acid lyase activity; oxoacid lyase activity
Parent terms: is a carbon-carbon lyase activity
Child terms with annotated genes: anthranilate synthase activity (5); hydroxymethylglutaryl-CoA lyase activity (1); isocitrate lyase activity (2); 4-amino-4-deoxychorismate lyase activity (1); chorismate lyase activity (1); methylisocitrate lyase activity (2); 4-hydroxy-4-methyl-2-oxoglutarate aldolase activity (1); 3-hydroxy-3-isohexenylglutaryl-CoA lyase activity (1); (4S)-4-hydroxy-2-oxoglutarate aldolase activity (2)
